GO term: thymic T cell selection
Species: Gallus gallus
Database: Gene Ontology annotations
Description: The process of T cell selection that occurs in the thymus.
Identifier: GO:0045061
Synonyms: thymic T lymphocyte selection; thymic T-cell selection; thymic T-lymphocyte selection
Parent terms: is a T cell selection; part of T cell differentiation in thymus
Child terms with annotated genes: positive thymic T cell selection (3); negative thymic T cell selection (2)
Aspect: biological process
Evidence codes: IEA electronic annotation

Genes annotated directly (1):
- JAG2 (jagged canonical Notch ligand 2): involved in, IEA

Further genes annotated to more specific terms (4):
CD3D CD3E GLI3 SHH
